Organism: Homo sapiens
Source: DisGeNET, all sources
Class: Laboratory Procedure

Score 0.1 to 0.3 (9):
BLK, TMEM258, COL5A1, FADS1, FADS3, SYT7, FADS2, RBFOX3, LINC02733

Disease: Phosphatidylcholine measurement
UMLS: C0523829
